Organism: Homo sapiens
Source: ChIP-Atlas target genes
Method: ChIP-seq peaks within 5 kb of the transcription start site, averaged over public experiments; at most 1,000 genes are listed

Genes ranked by mean peak score (1000):
DPEP1, SCAMP4, ADAT3, NEU4, ACTA2, RNF121, LOC100133315, ATXN2, WDR35, GTF2IRD2B, FKBP1A, UGT3A2, RFESD, XRCC5, DDX5, KDM5A, CCDC77, RPS19, H3C11, C2orf42, H4C13, GPAA1, EXOSC4, MYL12B, SEC14L1,
COLGALT1, ZNF24, WASL, SDHAF2, CPSF7, CHCHD5, SOWAHC, SEPTIN10, LRRC47, P4HB, CDK14, CYP4V2, TUT7, SFSWAP, SRCAP, LOC730183, PSMD4, NDUFS3, KBTBD4, ZNF384, STYXL1, DCDC2, GTF2IRD2, DENR, NUDCD3,
RIPK1, APPL2, F2R, ARPC3, PRDM15, PUF60, AP4E1, C6orf89, SECISBP2, HES1, UBXN8, STEAP2, UBA2, MAGEF1, SUB1, PDE6B, ACTB, DMTF1, POMP, ZNF335, MTRNR2L2, MSH3, DHFR, TRA2B, TPT1,
BRIX1, TFRC, TBPL1, PREPL, CAMKMT, EXOC3, MCM7, AP4M1, NFKBIL1, ATP6V1G2, SNRPB, DDX39B, RAC1, VPS37C, LUC7L2, FMC1-LUC7L2, FMC1, CLTC, MDM4, ATF4, ARHGEF35, KAT5, CRK, PSMD12, DHPS,
DDX18, PXMP2, POLE, UBFD1, EARS2, RPS27, RAB13, CCT2, SIRT6, ANKRD24, TNPO3, THAP1, RLIM, SRD5A1, DYNLT2, ERMARD, THUMPD3, GABPB1, ANAPC11, ALYREF, TMBIM6, STEAP1, UNC50, COA5, IBA57,
DPY19L3, WDR37, TEX10, SLAIN1, METTL15, KIF18A, SSU72, CHMP3, ACYP2, CYREN, RARA, ENDOV, UFD1, CDC45, GTF2H3, EIF2B1, SNRPE, ZNF7, RMDN2, BZW1, ARHGEF5, ERLIN2, EXOC6, RUBCNL, SRA1,
RPL37, ZNF687, ZNF397, CD2BP2, ZNF623, TMBIM4, NHLRC2, DCLRE1A, GRPEL2, STAT1, TNNT1, MAK16, ARCN1, MORC3, DNMT1, TRIM44, KHDRBS1, SLC25A6, TMEM185B, MIB2, SMC6, GEN1, ATG101, MTMR9, TMPRSS5,
FOXK1, FRG2C, XPC, LSM3, PPAN-P2RY11, PPAN, ANGPTL6, ZKSCAN1, MEF2A, KCNE3, RUSF1, TTC23L, POLI, ARID4A, SRSF4, DUS3L, CCZ1, SYVN1, ADPRHL1, CCZ1B, EPB41L5, PRPF19, SRP9, SNRPD1, JOSD1,
GTPBP1, UBL7, ITGB1, MRPL27, EME1, ITGB2, DYRK1B, BRWD1, C9orf40, SENP1, PFKM, GADL1, ZNF12, INTS1, SLC35E2A, LAMTOR1, COPS3, PISD, SNX1, CIAO2A, USP39, C2orf68, MYL12A, LRRC8A, KYAT1,
MRPL3, GTPBP6, PPIG, RPF2, KCNAB2, ZNF622, DDX46, ZNF22, DARS1, HPS5, GTF2H1, CCAR2, AEN, MLX, COASY, DHX36, DAZAP2, WDR27, C6orf120, NBN, NFKB2, RAD52, TMEM71, RPL17-C18orf32, RPL17,
C18orf32, FEZF1, NUDT1, MRM2, SFT2D3, SNUPN, POM121C, MSANTD2, NUTM1, NOP10, PTPN6, NFX1, GOLPH3, BCL7B, CHAMP1, RAD23A, PIGW, MYO19, BLOC1S5, SPATA33, SMIM10L1, PRH1-TAS2R14, DNTTIP2, UQCRFS1, RBM3,
COPS7A, HIGD2B, BBS4, SLC35H1, TMEM258, FEN1, YPEL5, YRDC, C1orf122, TGIF2-RAB5IF, TGIF2, SMYD2, TAF12, TIGD6, HMGXB3, ZNF101, ATP13A1, ZNF408, ARHGAP1, PPP1R9B, EXOSC3, METTL23, JMJD6, GCFC2, VPS45,
SH3GL1, CHAF1A, TRIP13, BRD9, THAP10, LRRC49, GSK3B, RAB11B, POLR2M, RBAK-RBAKDN, RBAK, SMIM15, PEX2, FBXW2, SLC39A4, CPSF1, RFC4, RWDD2B, B9D1, MTMR2, ZNF558, MAN2C1, TAF1B, C12orf57, ERCC6L2,
GOLGA3, ABT1, EIF1, MYEOV, PHF20L1, PDCD2, ISY1-RAB43, ISY1, UBE3B, C8orf58, MAPK1IP1L, AVEN, UBOX5, FASTKD5, PRR5L, TOMM6, STK16, GLB1L, ANXA4, NAA35, SLC12A6, SSRP1, P2RX3, NUP160, RHPN2,
XAGE1B, XAGE1A, ZNF518A, ZNF780A, MTX2, GPATCH2L, AAK1, LDAH, NGRN, EP300, IPPK, XRN2, BROX, AIDA, PRKAG1, TATDN1, NDUFB9, VPS26C, SNRPB2, BUD13, B3GAT3, RICTOR, PGS1, HMGN2, XKR7,
CORO1C, KANSL3, FER1L5, HDDC2, MYRFL, PALB2, DCTN5, LONP1, CATSPERD, SLC35F5, POM121, RPL6, LTO1, ELAC1, SPRED2, COL23A1, RPL12, LRSAM1, METTL21A, FASTKD4, TTC17, TRAM2, PSMD8, SH2B1, ZNF84,
CAV1, RHOH, TOPBP1, TF, PAF1, PURB, TM9SF4, STAU1, ARPC2, GIT2, ANKRD13A, TTC14, ASB1, CHURC1-FNTB, CHURC1, SNAP47, JMJD4, XPOT, USP33, MCL1, AKIRIN1, MRPL35, IMMT, SCAMP2, LOC100289561,
RBM11, TRAPPC3, ZNF333, PAIP2, ZNF875, COXFA4, MATR3, TRIM35, PTK2B, ZNF787, SBNO2, ZNF668, ZNF646, ZNF594, PCGF1, LBX2, CLSPN, ZNF630, NRAS, TUBA1B, PHB2, PRKAR1A, MAP7D1, TRMT112, TMCC1,
PRDX5, NSUN6, TSNAX, SREBF1, ATAD2B, KAT7, UNG, ALKBH2, SLX1B, SLX1A, BOLA2B, BOLA2, METTL18, FIRRM, UBE2V2, DDX21, PDCD6, GTF2H2C, TAF7, CYBC1, ARID3B, VARS1, PHOSPHO1, LRP6, TRIP12,
FBXO36, ZNF414, GLYCTK, SRSF6, TFCP2, MINDY3, IGF1, ZNF121, GABPA, ATP5PF, STAM2, ATIC, BCLAF1, CZIB, SERP1, EIF2A, ZNF143, TXN2, C14orf119, ACIN1, AURKAIP1, EIF4G1, C11orf24, FYRD1, RPS16,
GTF2H2C_2, CELF1, HIRIP3, NT5C, SPATA2, TNKS, NOL10, KIF23, CPSF6, TNFSF13B, IFT88, TSSK6, RMDN1, NDUFA13, ASNS, GATAD1, CKS2, KRR1, PHAX, SCAND1, ZC3H6, URI1, REXO1, RPS26, PPIL1,
FRAT1, MTHFD1L, NTAQ1, ZNF511, TUBGCP2, DPP8, DDX19B, RPL19, CACNB1, KRTAP4-5, INO80C, CARS1, CPT2, MRPL38, PDAP1, BUD31, ING5, TSLIG2, RBM22, GDI2, PAEP, SNRPC, YWHAB, METTL25B, ISG20L2,
SNU13, NUP54, BTF3, TMEM138, CYB561A3, UBE2L3, DDX50, POLR1B, USP3, TTF1, PROSER3, HSPB6, NASP, TPGS1, PNRC2, PPP2R3B, SMG7, PRKAA1, BOD1L1, DDX59, RIMOC1, TRAPPC12, EIPR1, LOC112694756, FCSK,
KIF3B, CCNL1, UQCC2, TSG101, PLEKHG2, NOM1, KLHL18, KIF9, ADIPOR2, ANXA2R, CHMP5, BAG1, PPP1R35, FNTA, RSL24D1, PSMD2, CCNT1, NUP155, ZNF3, SKIC2, NELFE, RPS14, MSMP, NADK2, PCNP,
MED17, TNFRSF12A, THOC6, HCFC1R1, YBEY, MCM3AP, SCTR, ADGRG7, POLDIP3, ZNF653, PLK4, PAFAH1B2, IQCE, BRAT1, LCMT2, MAPDA, WDR4, MRPS5, PSMC1, ELK4, COMT, ALDOA, VAX1, RMI1, HNRNPK,
PCBP2, ARL4A, CSNK1A1, ZNF202, RHOT2, FAM120B, GRK1, ZFAND6, ZNF274, VPS37B, MGAT1, TIMMDC1, BMI1, UTP18, RAB7A, MBTD1, PIP4K2B, WDR43, PPP4C, RUVBL1, ATF1, CAP1, ZWILCH, RPL4, ARIH1,
CFAP298-TCP10L, CFAP298, C5orf34, CCT5, ATPSCKMT, MTHFD2, TSSC4, GARRE1, EIF5A2, DR1, IPO13, TIGD1, MRPS33, EIF4E2, ATAD2, TFG, SREK1, MARCHF7, VMA12, POLDIP2, SLTM, ZSCAN25, SVBP, ERMAP, SRSF5,
PCM1, SCNM1, LYSMD1, ERCC1, ARHGAP35, ZDHHC4, FAF2, NR1H2, MXD1, COQ3, SURF6, GTF2H2, APOM, TM9SF3, BOLA2-SMG1P6, ALG13, VPS36, CFAP77, ARMC5, ZZZ3, TXNRD2, TERF2, TOMM5, TXLNA, PFDN4,
TPRKB, MLEC, U2SURP, TMEM72, TIMM13, DHRS12, CREBZF, CFLAR, YPEL3, TBX6, RFWD3, ST7L, CAPZA1, ANAPC1, ZNF410, POGZ, FSIP1, MARCHF6, MAPRE1, CDKN2AIP, SLX9, MCRS1, NFE2L2, KLHDC2, NARF,
TMEM79, SMG5, OCIAD1, STMN3, RTEL1, MTERF1, LIPI, YEATS4, ZNF829, ZNF568, SETD1A, PRKAR1B, COX10, EPC2, COQ8A, SHISA6, BCL2L1, IFT70A, UBLCP1, PHOSPHO2, CFAP210, PRMT3, PGK1, UNC45A, HDDC3,
EXOC2, LENG8, CCDC9, DUX4, PCIF1, TCERG1, VGLL3, CKAP2, GMEB1, CYTH2, TNRC6A, OSMR, SFXN1, DMWD, CSDE1, NCAPD2, MRPL51, AGO3, ELF2, ATR, NIPBL, PODNL1, DCAF15, TMEM18, ATG16L1,
THAP5, DNAJB9, SEPTIN9, EIF2S2, RAD17, MDFI, PYROXD1, M6PR, KLRG1, RFX3, PTGES2, EIF5A, RNF151, MTPN, LUZP6, ECHDC1, SLC39A13, POLE4, TMEM229A, EXOSC10, ACCS, ROBO3, ANKRD42, NDUFB3, HYCC2,
UBE2I, RPL11, THOC5, NSUN3, DHFR2, GNB2, LRRC37A3, TAF9, DCAF10, AK6, OLFM2, ZBTB45, JRK, POLR2J3, HMBS, STK4, ZNF181, UBE2F, MATCAP2, WASHC4, PTRHD1, FADD, CENPO, SLC35E2B, NCSTN,
COPA, TRNT1, OTOS, COPS9, PPP1R16A, FOXH1, RBCK1, BRD7, RALB, DCUN1D5, PCBP1, BAG6, LRCH3, MUL1, MCM6, RGL2, ING3, NFYC, IER3, FLOT1, MTG1, PEF1, MOCS3, DPM1, IDNK,
ZNF704, ALG10B, GNAI3, SH2B3, SOD2, SNX25, PPID, TVP23B, CHERP, ACTL6A, GLRX3, CSE1L, TRIM13, UBA52, WDR18, TRAF4, CFAP97, NCDN, KIAA0319L, PPIL3, NIF3L1, SNF8, FANCC, NKIRAS1, AMZ2,
SSBP4, RNMT, MIMS1, MICOS10-NBL1, MICOS10, NME7, BLZF1, LYSET, MOAP1, ZNF18, PEX12, SMYD5, ZNF593, C1orf232, OGFOD2, CDIPT, ZNF609, CLN5, MAD2L1BP, NUDCD1, WDR26, RABGGTA, HNRNPD, TRMT6, MCM8,
PEX7, ACOX3, TAB2, TBC1D16, CCDC40, GOLGA1, SLC39A6, SRBD1, USP16, NIP7, COG8, OTUD7B, SLC20A1, BICD2, VEZF1, CTTN, CDK12, DUSP12, SCO1, ADPRM, ATXN7L2, LYRM1, DCUN1D3, TRMT44, R3HDM2,
INHBC, ING4, EEF1A1, HMGB1, MIA3, TUBGCP5, SLC20A2, TMEM187, HCFC1, RIC8B, MED10, ZC3H10, RPL41, STARD7, SNRNP200, DHX15, TTLL12, CDON, ZNF250, SEC31A, TTI1, RPRD1B, EIF4A1, SMARCAL1, ASPSCR1,
MKLN1, METTL2B, CLIC4, ARHGAP17, UBA5, ACAD11, LOC389831, YARS1, S100PBP, RAD50, SMIM8, TTC21B, EVPL, RPL27A, TFB1M, HNRNPLL, STK36, RNF25, IFT81, MTHFD2L, GEMIN8, SRSF1, POLR3D, FCHSD2, MRPL12,
ZNF713, CNOT3, ZNF627, S100A13, CHTOP, C8orf33, CUL5, ARSG, IPO7, SARS1, UBXN2B, USP32, PARG, SRSF10, PRKACB, SMIM19, PPRC1, CDK9, PGBD4, EMC7, UQCRH, LRRC41, GPCPD1, TMEM248, HNRNPF

Factor: ETV6 (ETS variant transcription factor 6)
